Organism: Homo sapiens
Source: Harmonizome dataset GeneRIF Biological Term Annotations
Set type: biological term
Association: gene-biological term associations from literature-supported statements describing functions of genes
Measurement: association by literature curation

Genes (14):
ATR, C9, FABP4, FABP7, GNAQ, HCRT, ICMT, KCNMA1, LIPE, PLCB3, POLD3, SEM1, UBTF, XPA

Gene set: helixturnhelix
